# GBX1 (gastrulation brain homeobox 1)

Organism: Homo sapiens
Source: ChEA3 tissue library, breast
Content: genes co-expressed with the factor in samples of this tissue

Co-expressed genes (300):
AC004386.3, RP11-229C3.4, TSPY14P, CDY5P, CDY9P, ELOCP35, AC140725.7, KRTAP19-11P, FCF1P10, RP11-457D20.1, RP11-738O11.12, MTND1P1, RP11-566H16.1, OFD1P8Y, LSM1P1, SSX14P, RP11-43A1.1, GM2AP2, RP11-20E23.1, KRTAP13-6P, KRTAP15-1, AC000111.4, RP11-19J3.5, CTD-2210A23.1, AC007967.3,
FTLP13, RP11-288D15.1, CTD-3187F8.7, CTC-311G1.1, RP11-1072C15.7, AC016694.2, RP11-73B2.3, RPP40P2, AC011225.1, RP11-747E23.1, AC092578.1, RP11-395B20.2, RP11-140K17.2, RPL31P9, RP11-747H12.3, CDY14P, CDY23P, OR5F1, UBE2V1P8, QTRT1P1, RP11-98H4.1, CTD-2342N23.2, CASKP1, RP11-20B24.3, MTCO3P28,
HSFY1P1, CDY12P, CDY13P, CT476828.15, CT476828.7, CT476828.8, MTCO2P15, AC069213.4, NDUFA3P1, HMGN1P5, TTTY25P, MAPRE1P3, IGHVIII-82, RP11-445O16.2, ART2P, RP11-373N22.4, OR5BP1P, COTL1P1, NCSTNP1, RBMY2EP, CBX3P1, RP11-410C4.1, IGHV7-34-1, RP11-158C21.3, VN1R51P,
UGT2B29P, RP11-255M6.1, RP4-654H19.2, SNRPFP4, RP11-432M8.19, ARL2BPP8, RPSAP27, RP11-801G16.2, ARL5AP1, CTD-2315A10.1, RPEP2, OR4F3, FGFR3P6, HMGN2P38, OR10D1P, DNM1P50, OR10V2P, RP1-81D8.6, PRDX2P2, RP11-109M19.4, KB-1125A3.13, OFD1P3Y, DAZ1, NLRP9, OR5AS1,
GTF2IP22, RP11-179D22.1, GTF3AP2, SRSF1P1, CTC-280C13.1, RP1-149A16.16, AP002530.2, BNIP3P35, CBX3P8, RCC2P3, RP11-791G16.5, RPL9P31, RP11-338C15.2, RP11-378I6.3, RP11-96A1.4, KHDC3L, SNRPCP14, RFC3P1, IFITM8P, DPPA3P2, ARHGAP42P2, LL0XNC01-116E7.5, ARF4P4, RPS6P7, AC008759.1,
KRT28, RP11-521C10.1, HMGB1P7, ZNF33BP1, RP11-360O19.1, TUBB3P2, RP11-775J23.2, DPPA2P2, RP11-468N14.09, RPS3AP35, RHOQP2, TRBV23-1, ELOBP4, KRTAP13-3, RP11-1E11.2, MICC, RP11-90P16.1, RP11-15H20.2, CTD-2062O1.1, OR7E23P, MTATP6P3, RP11-364P2.2, RP11-1149M3.2, OLA1P1, CDY6P,
TRAV18, RP11-95P9.1, RP11-118G23.4, SRRM1P3, NEFH, ATP5F1AP4, RP11-96L14.8, MTATP6P31, RPL7P18, RP11-1081L13.3, RP11-21M7.2, CTD-2320J21.1, RP11-678B3.1, RP1-7G5.5, AC010731.6, CTD-2325K12.1, POU2AF3, CKBP1, RP11-718B12.5, WBP1LP8, PTH, AC093826.1, MRPS5P4, BANF1P1, AC005534.6,
RP11-651P23.2, RPS12P31, RP3-382I10.2, EEF1B2P5, CTD-2540L5.9, PTP4A1P1, RPL37P10, RP4-609E1.2, DEFB122, TDRD15, USP12PX, SEPTIN7P1, NDUFA5P2, H2AC1, RPL23AP50, BNIP3P10, RP11-10A7.1, RP11-47A17.2, FZD9, CDY2A, RP11-280O24.3, ENSAP3, AC079395.1, RP11-553D4.2, RPS29P22,
SLC9C2, RP11-174F8.1, VN1R21P, CEACAMP4, RNF152P1, TRBV20-1, HMGB3P4, GSTA8P, NIFKP2, SLCO5A1, RP11-27G13.4, AC008074.5, ST13P13, RP3-341D10.1, KRR1P1, RP11-413N13.1, KB-67B5.12, PSMD12P1, RP11-480D4.4, RP11-2C24.5, EP400, FLRT1, VN1R38P, AC005539.2, RP13-977E11.1,
RP11-432M8.18, OR10W1, PCSK5, CTC-499B15.1, SETD1B, AQP12B, SPDYE4, RP11-748H22.2, RP11-113K21.3, RP11-815D16.1, SFTPA1, ART1, MTND2P23, MARK2P15, AC010492.2, RP11-756P10.7, PSMD10P3, RP11-1E1.2, RP11-551L14.7, MTND1P32, RP11-809N8.6, RP11-435I10.5, RTN4RL2, RP11-365F18.6, MRPS31P2,
RP11-313I2.5, RP5-1050K3.3, MTCL1, LOC102724560, AGGF1P5, MLXIP, SATL1, RP11-123G9.1, RP11-21G15.1, CRACD, RP11-577H5.5, TWIST1, KRTAP5-11, FOXC1, NANOGP4, TMSB10P1, AC127070.1, RP11-397E7.1, OR10H2, RP6-127F18.2, FOXK1, TET3, CR848007.5, NUTM2D, RP11-284B18.3,
NT5C1B, RPL3P8, RP11-69L16.3, RP11-382M14.1, RP11-462H3.2, FAAHP1, IMPG1, KRT40, FAM53B, CLEC7A, MTND4P22, RP11-468O2.1, TAF7L, RP11-603K19.1, NHSL1, LL0YNC03-29C1.1, ERVFRD-1, AC018463.4, RPL30P12, OR7L1P, FBRSL1, RP4-551E13.2, RP11-599J14.2, DUSP9, CTD-2666L21.1
